Organism: Saccharomyces cerevisiae S288C
Source: Gene Ontology annotations
Aspect: molecular function
Evidence codes: IBA biological aspect of ancestor; IDA direct assay; IEA electronic annotation; IGI genetic interaction; IMP mutant phenotype; ISA sequence alignment; RCA reviewed computational analysis

Genes annotated directly (5):
- ENO1: enables, IMP PMID:6282834; IEA; IBA; RCA (part of bifid shunt; occurs in cytosol; has input 2-phosphonato-D-glycerate(3-); has output water; has output phosphonatoenolpyruvate); 2 more
- ENO2: enables, IMP PMID:6282834; IEA; IBA; RCA (part of bifid shunt; occurs in cytosol; has input 2-phosphonato-D-glycerate(3-); has output water; has output phosphonatoenolpyruvate); 2 more
- ERR1: enables, IEA; IBA; ISA PMID:7785338
- ERR2: enables, IDA PMID:23359425; IGI with ENO2 PMID:23359425; IGI with ENO1 PMID:23359425; IEA; 2 more
- ERR3: enables, IDA PMID:23359425; IGI with ENO2 PMID:23359425; IGI with ENO1 PMID:23359425; IEA; 1 more

GO term: phosphopyruvate hydratase activity
Catalysis of the reaction: 2-phospho-D-glycerate = phosphoenolpyruvate + H2O.
Identifier: GO:0004634
Synonyms: 2-phospho-D-glycerate-hydrolase activity
Parent terms: is a hydro-lyase activity
